GO term: diphosphate-fructose-6-phosphate 1-phosphotransferase activity
Species: Arabidopsis thaliana
Database: Gene Ontology annotations
Description: Catalysis of the reaction: fructose-6-phosphate + diphosphate = phosphate + fructose-1,6-bisphosphate.
Identifier: GO:0047334
Parent terms: is a phosphofructokinase activity
Aspect: molecular function
Evidence codes: IBA biological aspect of ancestor; IEA electronic annotation; IMP mutant phenotype

Genes annotated directly (4):
- AT1G12000 (Phosphofructokinase family protein): enables, IMP PMID:19533038; IEA; IBA
- AT1G20950 (Phosphofructokinase family protein): enables, IMP PMID:19533038; IEA; IBA
- AT1G76550 (Phosphofructokinase family protein): enables, IMP PMID:19533038; IEA; IBA
- MEE51 (Phosphofructokinase family protein): enables, IMP PMID:19533038; IEA; IBA
